R7BL
Caenorhabditis elegans, WormBase anatomy annotations

Post-embryonic cell of pedigree TL.apappapa, male sensory rays, neuron, darkly staining tip, open to outside.

Identifier: WBbt:0004001
Synonyms: TL.apappapa
Parent terms: is a post-embryonic cell; is a R7B; part of ray 7 left

Genes expressed here (37):
- arl-13 (ADP-ribosylation factor-like protein 13B): WBPaper00024444
- arl-6 (ADP-ribosylation factor-like protein 6): WBPaper00024444
- atp-2 (ATP synthase subunit beta, mitochondrial): WBPaper00024944
- bas-1 (Aromatic-L-amino-acid decarboxylase): uncertain, WBPaper00024422
- bbs-5 (BBSome complex member bbs-5): WBPaper00013451
- ceh-13 (Homeobox protein ceh-13): WBPaper00005911
- che-13 (Intraflagellar transport protein che-13): WBPaper00005786
- che-2 (WD_REPEATS_REGION domain-containing protein): WBPaper00003761
- chn-1 (E3 ubiquitin-protein ligase CHIP): uncertain, WBPaper00006537
- cwp-5 (Coexpressed With Polycystins): WBPaper00036024
- eat-20 (Abnormal pharyngeal pumping eat-20): WBPaper00003907
- eff-1 (Protein kinase domain-containing protein): uncertain, WBPaper00005122
- egl-2 (Potassium voltage-gated channel protein eag): uncertain, WBPaper00003771
- flp-12 (FMRF-Like Peptide): uncertain, WBPaper00024197
- flp-17 (FMRF-Like Peptide): WBPaper00006506 | uncertain, WBPaper00024197
- flp-19 (WANQVRF-amide): uncertain, WBPaper00024197
- flp-5 (GAKFIRF-amide): WBPaper00006506 | uncertain, WBPaper00024197
- flp-6 (QQDSEVEREMM): WBPaper00006506 | uncertain, WBPaper00024197
- hsp-43 (SHSP domain-containing protein): uncertain, WBPaper00004387
- ins-2 (putative insulin-like peptide beta-type 2): WBPaper00004623
- klp-6 (Kinesin-like protein): WBPaper00025021
- ldb-1 (LIM domain-binding protein 1;LIM interaction domain-containing protein): WBPaper00004360
- lov-1 (Location of vulva defective 1): WBPaper00003680; WBPaper00024944
- mab-20 (Semaphorin-2A): WBPaper00003939
- mab-3 (Protein male abnormal 3): WBPaper00004324
- mec-6 (Mechanosensory abnormality protein 6): WBPaper00005591
- nhr-22 (Nuclear hormone receptor family member nhr-22): uncertain, WBPaper00006194
- nphp-1 (Nephrocystin-1-like protein): WBPaper00025076
- nphp-4 (uncharacterized protein): WBPaper00025076
- osm-5 (Intraflagellar transport protein 88 homolog): WBPaper00004603
- osm-9 (Ion transport domain-containing protein): WBPaper00031243
- pkd-2 (Polycystin-2): WBPaper00003680; WBPaper00004854; WBPaper00024944; 3 more
- rcan-1 (Calcipressin-like protein): uncertain, WBPaper00005829
- sop-3 (Mediator complex subunit 1;Mediator of RNA polymerase II transcription subunit 1.1): WBPaper00004616
- stam-1 (Signal transducing adapter molecule 1): WBPaper00030801
- unc-130 (Forkhead box protein unc-130): WBPaper00004380
- unc-18 (Acetylcholine regulator unc-18): uncertain, WBPaper00028400

Genes expressed here: WBPaper00024175 (4):
bbs-1, osm-12, bbs-2, bbs-8

Genes expressed here: uncertain, WBPaper00013489 (13):
AH6.3, aptf-4, ceh-48, ces-2, cwp-1, cwp-2, cwp-3, cwp-4, egl-46, hlh-10, srw-140, tbb-4, twk-9
